Organism: Homo sapiens
Source: Gene Ontology annotations
Aspect: biological process
Evidence codes: IBA biological aspect of ancestor

Genes annotated directly (1):
- NRDE2 (NRDE-2, necessary for RNA interference, domain containing): involved in, IBA

Further genes annotated to more specific terms (105):
- ADARB2 (adenosine deaminase RNA specific B2 (inactive))
- IGF2BP2 (insulin like growth factor 2 mRNA binding protein 2)
- GDNF (glial cell derived neurotrophic factor)
- APOBEC1 (apolipoprotein B mRNA editing enzyme catalytic subunit 1)
- ZAR1 (zygote arrest 1)
- FUS (FUS DNA/RNA binding protein)
- ZFP36 (ZFP36 zinc finger CCCH-type)
- HNRNPAB (heterogeneous nuclear ribonucleoprotein A/B)
- ZC3H14 (zinc finger CCCH-type containing 14)
- FBLL1 (fibrillarin like rRNA 2'-O-methyltransferase 1)
- TRAF5 (TNF receptor associated factor 5)
- RBM46 (RNA binding motif protein 46)
- DAZ3 (deleted in azoospermia 3)
- YBX1 (Y-box binding protein 1)
- AXIN2 (axin 2)
- CSDE1 (cold shock domain containing E1)
- A1CF (APOBEC1 complementation factor)
- SLIRP (SRA stem-loop interacting RNA binding protein)
- SNIP1 (Smad nuclear interacting protein 1)
- PRRC2B (proline rich coiled-coil 2B)
- SEPTIN14P20 (septin 14 pseudogene 20)
- ANGEL2 (angel homolog 2)
- TENT5D (terminal nucleotidyltransferase 5D)
- SRSF1 (serine and arginine rich splicing factor 1)
- YBX3 (Y-box binding protein 3)
- NBAS (NBAS subunit of NRZ tethering complex)
- LARP1B (La ribonucleoprotein 1B)
- HNRNPC (heterogeneous nuclear ribonucleoprotein C)
- UPF1 (UPF1 RNA helicase and ATPase)
- NSUN2 (NOP2/Sun RNA methyltransferase 2)
- IREB2 (iron responsive element binding protein 2)
- NOCT (nocturnin)
- PRRC2A (proline rich coiled-coil 2A)
- TRAF2 (TNF receptor associated factor 2)
- DKC1 (dyskerin pseudouridine synthase 1)
- DAZ1 (deleted in azoospermia 1)
- UPF2 (UPF2 regulator of nonsense mediated mRNA decay)
- MEIOC (meiosis specific with coiled-coil domain)
- QKI (QKI, KH domain containing RNA binding)
- PABPC1 (poly(A) binding protein cytoplasmic 1)
- DND1 (DND microRNA-mediated repression inhibitor 1)
- TENT5C (terminal nucleotidyltransferase 5C)
- PKP3 (plakophilin 3)
- BCLAF1 (BCL2 associated transcription factor 1)
- EIF4ENIF1 (eukaryotic translation initiation factor 4E nuclear import factor 1)
- TOB1 (transducer of ERBB2, 1)
- IKBKE (inhibitor of nuclear factor kappa B kinase subunit epsilon)
- IGF2BP3 (insulin like growth factor 2 mRNA binding protein 3)
- TENT4B (terminal nucleotidyltransferase 4B)
- E2F1 (E2F transcription factor 1)
- UPF3A (UPF3A regulator of nonsense mediated mRNA decay)
- SYNCRIP (synaptotagmin binding cytoplasmic RNA interacting protein)
- DHX34 (DExH-box helicase 34)
- NAF1 (nuclear assembly factor 1 ribonucleoprotein)
- HNRNPA0 (heterogeneous nuclear ribonucleoprotein A0)
- TENT5A (terminal nucleotidyltransferase 5A)
- HNRNPU (heterogeneous nuclear ribonucleoprotein U)
- ELAVL1 (ELAV like RNA binding protein 1)
- TAF15 (TATA-box binding protein associated factor 15)
- IGF2BP1 (insulin like growth factor 2 mRNA binding protein 1)
- TRDMT1 (tRNA aspartic acid methyltransferase 1)
- DAZL (deleted in azoospermia like)
- RBM38 (RNA binding motif protein 38)
- METTL4 (methyltransferase 4, N6-adenosine)
- DAZ2 (deleted in azoospermia 2)
- TIRAP (TIR domain containing adaptor protein)
- PARN (poly(A)-specific ribonuclease)
- FAM76B (family with sequence similarity 76 member B)
- METTL1 (methyltransferase 1, tRNA methylguanosine)
- METTL3 (methyltransferase 3, N6-adenosine-methyltransferase complex catalytic subunit)
- PHAX (phosphorylated adaptor for RNA export)
- HNRNPD (heterogeneous nuclear ribonucleoprotein D)
- SLC11A1 (solute carrier family 11 member 1)
- MAPKAPK2 (MAPK activated protein kinase 2)
- DAZ4 (deleted in azoospermia 4)
- THRAP3 (thyroid hormone receptor associated protein 3)
- FXR1 (FMR1 autosomal homolog 1)
- VIP (vasoactive intestinal peptide)
- TRAF3IP2 (TRAF3 interacting protein 2)
- PKP1 (plakophilin 1)
- CRYZ (crystallin zeta)
- CIRBP (cold inducible RNA binding protein)
- TARDBP (TAR DNA binding protein)
- ELAVL4 (ELAV like RNA binding protein 4)
- TENT4A (terminal nucleotidyltransferase 4A)
- TENT2 (terminal nucleotidyltransferase 2)
- LARP1 (La ribonucleoprotein 1, translational regulator)
- DHX36 (DEAH-box helicase 36)
- BOLL (boule RNA binding protein)
- RBM47 (RNA binding motif protein 47)
- PNN (pinin, desmosome associated protein)
- L1TD1 (LINE1 type transposase domain containing 1)
- ZCCHC17 (zinc finger CCHC-type containing 17)
- METTL14 (methyltransferase 14, N6-adenosine-methyltransferase non-catalytic subunit)
- RNH1 (ribonuclease/angiogenin inhibitor 1)
- NICOL1 (NELL2 interacting cell ontogeny regulator 1)
- THORLNC (testis associated oncogenic lncRNA)
- RBM24 (RNA binding motif protein 24)
- MYD88 (MYD88 innate immune signal transduction adaptor)
- LRPPRC (leucine rich pentatricopeptide repeat containing)
- SNW1 (SNW domain containing 1)
- TENT5B (terminal nucleotidyltransferase 5B)
- DHX9 (DExH-box helicase 9)
- PAIP1 (poly(A) binding protein interacting protein 1)
- MAPK14 (mitogen-activated protein kinase 14)

GO term: negative regulation of RNA catabolic process
Any process that stops, prevents or reduces the frequency, rate or extent of RNA catabolic process.
Identifier: GO:1902369
Synonyms: down regulation of RNA breakdown; down regulation of RNA catabolic process; down regulation of RNA catabolism; down regulation of RNA degradation; down-regulation of RNA breakdown; down-regulation of RNA catabolic process
Parent terms: is a negative regulation of catabolic process; is a negative regulation of RNA metabolic process
Regulates: negatively regulates RNA catabolic process
Child terms with annotated genes: negative regulation of mitochondrial RNA catabolic process (2); RNA stabilization (88); negative regulation of tRNA catabolic process (4); negative regulation of mRNA catabolic process (93); negative regulation of miRNA catabolic process (2)
